# impaired luteal cell differentiation

Organism: Mus musculus
Source: Mouse Genome Informatics, Mammalian Phenotype annotations of single-gene genotypes

abnormal development of the cells of the corpus luteum of the ovary

Genes whose perturbation gives this phenotype (2):
- Fzd4 (frizzled class receptor 4): Fzd4<tm1Nat>/Fzd4<tm1Nat> PMID:16093361
- Edn2 (endothelin 2): Edn2<tm1Ywa>/Edn2<tm1Ywa> PMID:24763822

Identifier: MP:0001133
Parent terms: is a abnormal ovary physiology; is a abnormal cell differentiation
